GO term: snRNA catabolic process
Species: Rattus norvegicus
Database: Gene Ontology annotations
Description: The chemical reactions and pathways resulting in the breakdown of snRNA, small nuclear RNA, low-molecular-mass RNA molecules found in the eukaryotic nucleus as components of the small nuclear ribonucleoprotein.
Identifier: GO:0016076
Synonyms: snRNA breakdown; snRNA catabolism; snRNA degradation
Parent terms: is a RNA catabolic process; is a snRNA metabolic process
Child terms with annotated genes: nuclear polyadenylation-dependent snRNA catabolic process (2)
Aspect: biological process
Evidence codes: ISO sequence orthology

Genes annotated directly (1):
- Rbm7 (RNA binding motif protein 7): involved in, ISO

Further genes annotated to more specific terms (2):
- Exosc10 (exosome component 10)
- Zcchc7 (zinc finger CCHC-type containing 7)
